PMC4714660 F1
Homo sapiens, Enrichr library PFOCR Pathways 2023

Study: PMC4714660
Set type: genes read from a pathway figure of a published paper
Resource: https://pfocr.wikipathways.org/

Genes (17):
TLR9, TLR10, BATF3, TLR7, MYD88, TLR3, IRF3, TLR6, TLR4, TLR1, TLR8, TLR5, CD8A, TBK1, TRAF3, TLR2, HMGB1
